Gene class: Protein phosphatase inhibitor
Species: Homo sapiens
Database: Human Protein Atlas

Genes (29):
ARPP19, ELFN1, ELFN2, ENSA, PABIR1, PHACTR1, PHACTR2, PHACTR3, PPP1R11, PPP1R14A, PPP1R14B, PPP1R14C, PPP1R14D, PPP1R17, PPP1R1A, PPP1R1B, PPP1R1C, PPP1R2, PPP1R26, PPP1R27, PPP1R2B, PPP1R2C, PPP1R35, PPP1R36, PPP1R37,
PPP1R8, SH3RF2, TPRN, URI1
